Organism: Homo sapiens
Source: Harmonizome dataset GO Biological Process Annotations 2025
Set type: biological process
Association: gene-biological process associations from curated gene annotations
Measurement: association by literature curation

Genes (74):
- PLEKHA2 (pleckstrin homology domain containing A2)
- TRIOBP (TRIO and F-actin binding protein)
- CALR (calreticulin)
- FGA (fibrinogen alpha chain)
- ECM2 (extracellular matrix protein 2)
- CARMIL1 (capping protein regulator and myosin 1 linker 1)
- NPNT (nephronectin)
- DOCK1 (dedicator of cytokinesis 1)
- CCL28 (C-C motif chemokine ligand 28)
- FGB (fibrinogen beta chain)
- RREB1 (ras responsive element binding protein 1)
- HTN1 (histatin 1)
- DOCK5 (dedicator of cytokinesis 5)
- SKAP1 (src kinase associated phosphoprotein 1)
- CRKL (CRK like proto-oncogene, adaptor protein)
- SFRP1 (secreted frizzled related protein 1)
- OLFM4 (olfactomedin 4)
- CCDC80 (coiled-coil domain containing 80)
- CDC42 (cell division cycle 42)
- PPM1F (protein phosphatase, Mg2+/Mn2+ dependent 1F)
- FUT1 (fucosyltransferase 1 (H blood group))
- C1QBP (complement C1q binding protein)
- P4HB (prolyl 4-hydroxylase subunit beta)
- CX3CL1 (C-X3-C motif chemokine ligand 1)
- UTRN (utrophin)
- CCL21 (C-C motif chemokine ligand 21)
- ARL2 (ARF like GTPase 2)
- ABL1 (ABL proto-oncogene 1, non-receptor tyrosine kinase)
- APOA1 (apolipoprotein A1)
- FLNA (filamin A)
- MDK (midkine)
- S100A10 (S100 calcium binding protein A10)
- PDGFB (platelet derived growth factor subunit B)
- RNASE1 (ribonuclease A family member 1, pancreatic)
- CRK (CRK proto-oncogene, adaptor protein)
- NDNF (neuron derived neurotrophic factor)
- NEDD9 (neural precursor cell expressed, developmentally down-regulated 9)
- NCOA3 (nuclear receptor coactivator 3)
- RSU1 (Ras suppressor protein 1)
- CIB1 (calcium and integrin binding 1)
- LIMS2 (LIM zinc finger domain containing 2)
- FERMT2 (FERM domain containing kindlin 2)
- CSPG5 (chondroitin sulfate proteoglycan 5)
- GSK3B (glycogen synthase kinase 3 beta)
- PTK2B (protein tyrosine kinase 2 beta)
- VIT (vitrin)
- FN1 (fibronectin 1)
- ARHGEF7 (Rho guanine nucleotide exchange factor 7)
- TESK1 (testis associated actin remodelling kinase 1)
- MYOC (myocilin)
- ABI3BP (ABI family member 3 binding protein)
- EMP2 (epithelial membrane protein 2)
- FBLN1 (fibulin 1)
- JAK2 (Janus kinase 2)
- CDH13 (cadherin 13)
- FBLN2 (fibulin 2)
- ILK (integrin linked kinase)
- JUP (junction plakoglobin)
- CASS4 (Cas scaffold protein family member 4)
- FGG (fibrinogen gamma chain)
- CCR7 (C-C motif chemokine receptor 7)
- ALOX15 (arachidonate 15-lipoxygenase)
- HACD1 (3-hydroxyacyl-CoA dehydratase 1)
- MYADM (myeloid associated differentiation marker)
- AGR2 (anterior gradient 2, protein disulphide isomerase family member)
- CD36 (CD36 molecule (CD36 blood group))
- RELL2 (RELT like 2)
- CCL25 (C-C motif chemokine ligand 25)
- LIMS1 (LIM zinc finger domain containing 1)
- CSF1 (colony stimulating factor 1)
- CDK6 (cyclin dependent kinase 6)
- EPHA1 (EPH receptor A1)
- CD3E (CD3 epsilon subunit of T-cell receptor complex)
- NRP1 (neuropilin 1)

Set: positive regulation of cell-substrate adhesion
Any process that increases the frequency, rate or extent of cell-substrate adhesion. Cell-substrate adhesion is the attachment of a cell to the underlying substrate via adhesion molecules. (Gene Ontology, GO_0010811)
Link: http://amigo.geneontology.org/amigo/term/GO:0010811
